Set: Primary gastrointestinal melanoma
Species: Homo sapiens
Database: Enrichr library Rare Diseases AutoRIF Gene Lists
Set type: genes associated with a disease
Resource: https://amp.pharm.mssm.edu/geneshot/

Genes (130):
- PRKCQ (protein kinase C theta)
- TNF (tumor necrosis factor)
- CREB1 (cAMP responsive element binding protein 1)
- ABCG2 (ATP binding cassette subfamily G member 2 (JR blood group))
- CHAD (chondroadherin)
- CD99 (CD99 molecule (Xg blood group))
- PTEN (phosphatase and tensin homolog)
- ETV4 (ETS variant transcription factor 4)
- STS (steroid sulfatase)
- GAN (gigaxonin)
- GATA4 (GATA binding protein 4)
- PTS (6-pyruvoyltetrahydropterin synthase)
- FLI1 (Fli-1 proto-oncogene, ETS transcription factor)
- MCC (MCC regulator of Wnt signaling pathway)
- SRC (SRC proto-oncogene, non-receptor tyrosine kinase)
- PML (PML nuclear body scaffold)
- PIK3CA (phosphatidylinositol-4,5-bisphosphate 3-kinase catalytic subunit alpha)
- CLIP2 (CAP-Gly domain containing linker protein 2)
- MMUT (methylmalonyl-CoA mutase)
- EGF (epidermal growth factor)
- SLN (sarcolipin)
- FGF2 (fibroblast growth factor 2)
- HAL (histidine ammonia-lyase)
- CD34 (CD34 molecule)
- IL10 (interleukin 10)
- NODAL (nodal growth differentiation factor)
- CTHRC1 (collagen triple helix repeat containing 1)
- ABL1 (ABL proto-oncogene 1, non-receptor tyrosine kinase)
- KIT (KIT proto-oncogene, receptor tyrosine kinase)
- ICAM1 (intercellular adhesion molecule 1)
- CIC (capicua transcriptional repressor)
- CDKN2A (cyclin dependent kinase inhibitor 2A)
- CD86 (CD86 molecule)
- HBM (hemoglobin subunit mu)
- ITCH (itchy E3 ubiquitin protein ligase)
- ALK (ALK receptor tyrosine kinase)
- CCR2 (C-C motif chemokine receptor 2)
- AFP (alpha fetoprotein)
- CD7 (CD7 molecule)
- HRAS (HRas proto-oncogene, GTPase)
- AGA (aspartylglucosaminidase)
- CD80 (CD80 molecule)
- OSCAR (osteoclast associated Ig-like receptor)
- CASTOR3P (CASTOR family member 3, pseudogene)
- PDCD1 (programmed cell death 1)
- MCAM (melanoma cell adhesion molecule)
- CCS (copper chaperone for superoxide dismutase)
- CD4 (CD4 molecule)
- CD68 (CD68 molecule)
- NCOR2 (nuclear receptor corepressor 2)
- CD44 (CD44 molecule (IN blood group))
- POLE (DNA polymerase epsilon, catalytic subunit)
- APCS (amyloid P component, serum)
- CD28 (CD28 molecule)
- CDKN2C (cyclin dependent kinase inhibitor 2C)
- MICA (MHC class I polypeptide-related sequence A)
- CD19 (CD19 molecule)
- ANG (angiogenin)
- ATF1 (activating transcription factor 1)
- TFPI2 (tissue factor pathway inhibitor 2)
- CDK4 (cyclin dependent kinase 4)
- PDGFRA (platelet derived growth factor receptor alpha)
- SOCS1 (suppressor of cytokine signaling 1)
- KRAS (KRas proto-oncogene, GTPase)
- F10 (coagulation factor X)
- WIF1 (Wnt inhibitory factor 1)
- OSMR (oncostatin M receptor)
- FEV (FEV transcription factor, ETS family member)
- ERG (ETS transcription factor ERG)
- BAP1 (BRCA1 associated deubiquitinase 1)
- LIPI (lipase I)
- ITGA4 (integrin subunit alpha 4)
- CEACAM5 (CEA cell adhesion molecule 5)
- DCP1A (decapping mRNA 1A)
- CTLA4 (cytotoxic T-lymphocyte associated protein 4)
- MOS (MOS proto-oncogene, serine/threonine kinase)
- MARCO (macrophage receptor with collagenous structure)
- ARC (activity regulated cytoskeleton associated protein)
- MTA1 (metastasis associated 1)
- GSTP1 (glutathione S-transferase pi 1)
- OAT (ornithine aminotransferase)
- OLFM4 (olfactomedin 4)
- MMP9 (matrix metallopeptidase 9)
- CHIA (chitinase acidic)
- ATG12 (autophagy related 12)
- VEGFA (vascular endothelial growth factor A)
- SCT (secretin)
- CDX2 (caudal type homeobox 2)
- HLA-G (major histocompatibility complex, class I, G)
- ETV1 (ETS variant transcription factor 1)
- ATM (ATM serine/threonine kinase)
- EPCAM (epithelial cell adhesion molecule)
- CD2 (CD2 molecule)
- BAD (BCL2 associated agonist of cell death)
- MIA (MIA SH3 domain containing)
- HSPA8 (heat shock protein family A (Hsp70) member 8)
- TOX (thymocyte selection associated high mobility group box)
- CD5 (CD5 molecule)
- TRAC (T cell receptor alpha constant)
- MAML2 (mastermind like transcriptional coactivator 2)
- OSM (oncostatin M)
- MYOD1 (myogenic differentiation 1)
- MITF (melanocyte inducing transcription factor)
- MVD (mevalonate diphosphate decarboxylase)
- NCSTN (nicastrin)
- BRAF (B-Raf proto-oncogene, serine/threonine kinase)
- HP (haptoglobin)
- FLT1 (fms related receptor tyrosine kinase 1)
- SPR (sepiapterin reductase)
- MAGED2 (MAGE family member D2)
- APC (APC regulator of Wnt signaling pathway)
- JAK3 (Janus kinase 3)
- WFDC2 (WAP four-disulfide core domain 2)
- TLE5 (TLE family member 5, transcriptional modulator)
- BCR (BCR activator of RhoGEF and GTPase)
- ASL (argininosuccinate lyase)
- KL (klotho)
- SOX10 (SRY-box transcription factor 10)
- NRAS (NRAS proto-oncogene, GTPase)
- CSK (C-terminal Src kinase)
- CD14 (CD14 molecule)
- MLANA (melan-A)
- CD274 (CD274 molecule)
- EGFR (epidermal growth factor receptor)
- TP53 (tumor protein p53)
- TGFB1 (transforming growth factor beta 1)
- MDM2 (MDM2 proto-oncogene)
- CD1A (CD1a molecule)
- EWSR1 (EWS RNA binding protein 1)
- NAP1L1 (nucleosome assembly protein 1 like 1)
